# retinitis pigmentosa 27

Organism: Homo sapiens
Source: GenCC gene-disease validity submissions

Genes (1):
- NRL (neural retina leucine zipper): strong (autosomal dominant, Ambry Genetics); definitive (autosomal dominant, ClinGen) PMID:8552602 PMID:10192380; strong (autosomal recessive, Labcorp Genetics (formerly Invitae)) PMID:11694879 PMID:15459973; strong (autosomal dominant, Labcorp Genetics (formerly Invitae)) PMID:10192380 PMID:11039579; 4 more

Identifier: MONDO:0013402
